# negative regulation of tooth mineralization

Organism: Canis lupus familiaris
Source: Gene Ontology annotations
Aspect: biological process
Evidence codes: IEA electronic annotation

Any process that stops, prevents, or reduces the frequency, rate or extent of tooth mineralization, the deposition of calcium salts in tooth structures.

Genes annotated directly (2):
- BCOR (BCL6 corepressor): involved in, IEA
- ASPN (asporin): involved in, IEA

Identifier: GO:0070171
Parent terms: is a negative regulation of biomineral tissue development; is a regulation of tooth mineralization
Regulates: negatively regulates tooth mineralization
